Organism: Homo sapiens
Source: HGNC gene groups

Members (15):
- TICAM1
- IL33R (interleukin 33 receptor)
- IL17RD (interleukin 17 receptor D)
- IL1RAPL2 (interleukin 1 receptor accessory protein like 2)
- IL18R1 (interleukin 18 receptor 1)
- IL1RAP (interleukin 1 receptor accessory protein)
- MYD88 (MYD88 innate immune signal transduction adaptor)
- IL1RAPL1 (interleukin 1 receptor accessory protein like 1)
- SIGIRR
- IL1R1 (interleukin 1 receptor type 1)
- IL36R (interleukin 36 receptor)
- IL18RAP (interleukin 18 receptor accessory protein)
- TICAM2
- TIRAP
- SARM1

Further genes annotated to more specific terms (11):
TLR1, TLR10, TLR12P, TLR2, TLR3, TLR4, TLR5, TLR6, TLR7, TLR8, TLR9

Gene group: TIR domain containing
Identifier: HGNC group 1296
Child terms with annotated genes: Toll like receptors (TLR) (11)
